Organism: Gallus gallus
Source: Gene Ontology annotations
Aspect: biological process
Evidence codes: IBA biological aspect of ancestor; IEA electronic annotation

Genes annotated directly (4):
- CREBBP (CREB binding protein): involved in, IEA
- GLTSCR2 (glioma tumor suppressor candidate region gene 2): involved in, IEA
- H2AFYMACROH2A1 (macroH2A.1 histone): involved in, IBA
- MACROH2A2 (macroH2A.2 histone): involved in, IBA; IEA

GO term: negative regulation of transcription of nucleolar large rRNA by RNA polymerase I
Any process that stops, prevents or reduces the frequency, rate or extent of transcription of nuclear large rRNA transcript mediated by RNA polymerase I.
Identifier: GO:1901837
Synonyms: down regulation of transcription of nuclear large rRNA transcript from RNA polymerase I promoter; down regulation of transcription of nuclear rRNA large Pol I transcript; down-regulation of transcription of nuclear large rRNA transcript from RNA polymerase I promoter; down-regulation of transcription of nuclear rRNA large Pol I transcript; downregulation of transcription of nuclear large rRNA transcript from RNA polymerase I promoter; downregulation of transcription of nuclear rRNA large Pol I transcript
Parent terms: is a negative regulation of transcription by RNA polymerase I; is a regulation of transcription of nucleolar large rRNA by RNA polymerase I
Regulates: negatively regulates nucleolar large rRNA transcription by RNA polymerase I
